# induction of programmed cell death

Organism: Gallus gallus
Source: Gene Ontology annotations
Aspect: biological process
Evidence codes: IEA electronic annotation

A process which directly activates any of the steps required for programmed cell death.

Genes annotated directly (1):
- LAPTM5 (lysosomal protein transmembrane 5): involved in, IEA

Identifier: GO:0012502
Parent terms: is a positive regulation of programmed cell death
